# PMC7026120-41420 2019 235 MOESM5 ESM.xlsx-down 737-Unnamed 0

Organism: Homo sapiens
Source: Enrichr library Rummagene signatures
Set type: gene sets mined from supplementary tables of open-access papers
Resource: https://rummagene.com/

Labelled down (675):
ABCA5 ABLIM1 ACACB ACAP3 ACP5 ACSF2 ACSS2 ACYP1 ADAM12 ADAM23 ADAM9 ADI1 ADM2 AEBP1 AGBL5 AGFG2 AGT AIF1L AIG1 AKAP12 AKAP6 ALDH1A3 ALDOC ALK AMOT
AMPH ANK2 ANKRD33B ANLN ANO10 ANXA2 ANXA2P2 ANXA5 ANXA6 AP1S2 AP4S1 APH1B APLP1 APOBEC3B APOBEC3D APOBEC3F APOBEC3G APOBEC3H APOD ARHGAP20 ARHGAP31 ARHGAP33 ARHGEF19 ARHGEF3 ARHGEF39
ARHGEF40 ARHGEF9 ARID5A ASB2 ASB9 ASPM ATOH8 ATP2A3 ATRNL1 B3GNT7 B4GALNT4 BAALC BARD1 BCHE BEX3 BMPR1B BNIP3 BNIP3L BOC BOK BPHL BRIP1 C1QL1 C1QTNF2 C2CD4C
CA8 CACNB4 CADM4 CALD1 CALM3 CAMKK1 CAND2 CAP2 CARD10 CARHSP1 CASKIN1 CAV2 CAVIN3 CBX5 CBX7 CCDC102A CCDC50 CCHCR1 CCNA2 CCNE2 CCNG1 CCNG2 CD302 CD40 CD44
CD59 CD82 CDC42EP5 CDCA3 CDCA7 CDKL5 CDKN2C CDKN3 CELF2 CENPA CENPF CENPI CEP112 CEP57L1 CERT1 CHAF1B CHST12 CLCN4 CLCN5 CLDN23 CLIC4 CNIH2 CNN2 CNTFR CNTN6
COL16A1 COL6A2 COL8A2 COL9A3 COMMD10 CORO1A CPM CPVL CREBL2 CROT CRTAP CRYL1 CSPG5 CSRNP3 CTHRC1 CTNNAL1 CTNNBIP1 CUBN CX3CL1 CYB5R1 CYB5R3 CYBA CYBRD1 CYGB CYLD
CYP27A1 CYTL1 DAPK1 DCHS1 DDR2 DEPDC7 DGAT2 DHCR7 DHFR DHFR2 DIPK1C DISP1 DKK3 DOCK1 DPYSL2 DPYSL4 DSTN DUSP15 DYNC2I2 E2F8 EBP EEF1A1 EEF1A1P5 EFNB3 EFR3B
EGF EHBP1L1 EIF4E3 ELK3 EMP3 ENAH ENPP1 ENPP2 EPB41L1 EPHA3 ERCC2 ESRP1 ETNK2 ETS1 EVA1B EVI5L EVL EXPH5 EXTL1 EXTL2 FAM110A FAM114A1 FAM167B FAM43A FAM81A
FAM89A FBLN2 FBLN7 FBXL16 FBXL2 FBXO43 FBXO44 FBXO5 FCGRT FCHO1 FEZ1 FGF14 FHL1 FIGN FKBP9 FKRP FLCN FLNC FMNL2 FNDC4 FOXN3 FOXRED2 FSTL1 FSTL3 FXYD3
FZD2 FZD7 GALNS GARNL3 GAS7 GASK1B GFPT2 GINS2 GINS4 GIPC1 GJC1 GLI3 GNAO1 GNAS GNB5 GNG2 GNG4 GNG7 GNS GPC2 GPR12 GPR137C GPX8 GRAMD2A GRAMD2B
GREB1 GRHPR GRTP1 GSDME GSN GSTM3 GTF2IRD1 GZMM H2AX HABP4 HADH HAPLN3 HDAC11 HELLS HIRIP3 HMGB2 HMGCR HPSE HRH2 HSD17B8 ICMT ID4 IDH2 IFT81 IGSF8
IL11RA IL17RD IMMP2L INSR INTS6L IQGAP3 IRX3 IRX6 ITGA2B ITGB1 ITIH5 ITIH6 JPH4 KANK2 KBTBD7 KCNJ10 KCNN1 KDR KIAA0930 KIAA1755 KIF11 KIF15 KIF18B KIF24 KIF5C
KIFC3 KIRREL1 KITLG KLHL23 KNL1 KREMEN1 KRT27 KYAT3 L1CAM LAD1 LAGE3 LAMA4 LAMP3 LBH LCAT LDLRAD4 LDLRAP1 LEPR LGALS1 LGALS3 LGALSL LGI3 LGMN LHX6 LLGL1
LMF2 LMNB1 LOXL4 LPCAT2 LRP3 LRRC45 LRRK2 LRRN4CL LUM LYSMD4 LZTS1 MAD2L2 MAGED2 MAN1A1 MAP1LC3A MAP7D2 MAPK3 MAPRE3 MAT1A MATN3 MBOAT2 MCC MCUB MDFI MEIS3
MEIS3P1 MEIS3P2 MELK MEX3D MFAP3L MFGE8 MFSD12 MGAT5 MGP MGST3 MIA MICALL2 MICOS10-NBL1 MLANA MLEC MMP2 MORC4 MOXD1 MPP1 MPRIP MRTFB MS4A7 MSRA MTMR11 MTSS1
MTSS2 MVK MXD3 MXD4 MXRA7 MYBL2 MYH10 MYLK MYO1C NAALADL2 NACAD NANOS1 NAT14 NBL1 NCALD NCAM1 NCAPG NDC80 NDRG2 NEK6 NEURL1B NFATC2 NFIA NFIB NIBAN1
NIN NINL NKX3-2 NME4 NMNAT2 NOTCH3 NPC2 NRBP2 NRM NUCB2 NUPR1 NUSAP1 OGFOD3 OLFML3 P2RX7 PABPC5 PALLD PAOX PAPSS1 PAQR8 PARD6G PARVB PCDH7 PCLAF PCNX2
PDK1 PDK3 PDZD4 PEA15 PELI3 PER3 PGAP1 PGF PHKB PIEZO2 PIMREG PKD2 PKMYT1 PKNOX2 PLCB1 PLCB4 PLCG1 PLP1 PLPP1 PLPP2 PLPPR2 PLSCR4 PLTP PLXNB1 PLXND1
PMM1 PMP2 PNMA2 PNMA3 PODXL2 POGLUT3 PPFIA4 PREX1 PRKCD PRMT2 PRSS23 PTAR1 PTPRC PUSL1 PXMP4 PYCR1 PYROXD2 QDPR RAB3D RAB40A RAB40AL RAB40B RAB4B RAC3 RAPGEF4
RARB RBBP7 RBMS3 RBPMS RBPMS2 RCAN3 RCBTB1 RCN2 RCN3 RDM1 RECK RFX2 RGS3 RGS9 RHNO1 RIMKLB RIN2 RIPOR2 RLBP1 RNF150 RNF157 ROGDI ROPN1 ROPN1B RPL12
RPL13A RPL15 RPL5 RPLP0 RPLP0P6 RPLP1 RPS12 RPS2 RPS27A RPS3 RPS3A RPS4X RPS6 RPSA RPSA2 RRM1 S100A10 S100B SCAPER SCARF2 SCMH1 SCML4 SCPEP1 SCRG1 SEL1L3
SELENON SEMA3E SEMA4F SERINC2 SESN3 SFTPC SFXN3 SGCB SGCD SGSH SH3D19 SHC2 SHCBP1 SIVA1 SKA3 SKIC8 SKP2 SLC10A4 SLC12A4 SLC24A5 SLC25A1 SLC25A23 SLC26A2 SLC29A4 SLC36A4
SLC44A2 SLC6A9 SLC9D1 SMAD3 SMAD9 SMARCA1 SMPD3 SNAI2 SNAPIN SNN SNTA1 SNX21 SNX24 SOBP SORBS2 SOX6 SPATA20 SPC24 SPC25 SPIDR SPIRE2 SRGAP2 SRRM3 SSBP2 ST6GALNAC4
ST8SIA1 STAP2 STK32A STMN1 STON1 STON1-GTF2A1L STXBP6 SUSD5 SV2A SYDE1 SYNC SYNM TAB3 TBC1D4 TCAF2 TCAF2C TCEAL8 TCF15 TCF19 TCF7L1 TEDC2 TEKTIP1 TENT5B TENT5C TEX19
TFAP2A TFAP2E TFDP1 TFDP3 TGFBR2 TGIF2 THEM4 THEM6 TIAM1 TIMP2 TLX2 TMBIM4 TMCC2 TMEM106C TMEM240 TMEM38A TMEM45A TMEM47 TMEM59L TMEM8B TMEM98 TMSB15A TNS3 TOP2A TOX2
TOX3 TPM2 TRIM45 TRIOBP TRPM4 TRPM8 TSC22D3 TSEN15 TSEN34 TSHZ1 TSPAN11 TSPAN15 TSPO TTBK2 TTYH3 TUBB2B TUBG2 TXNDC5 TYMS UBE2E2 UBE2T UCHL1 UNC13C UNG USP44
VAMP5 VANGL2 VCL VEGFB VIM VPS51 VWA1 WDR76 WNK4 WTIP XKR5 XYLB XYLT1 YBX2 YWHAQ ZBTB46 ZBTB8B ZCCHC24 ZDHHC12 ZFP36L1 ZFYVE21 ZHX3 ZNF367 ZNF512B ZWINT

Study: PMC7026120
